GO term: anther development
Species: Arabidopsis thaliana
Database: Gene Ontology annotations
Description: The process whose specific outcome is the progression of the anther over time, from its formation to the mature structure.
Identifier: GO:0048653
Parent terms: is a developmental process involved in reproduction; is a plant gross anatomical part developmental process; part of stamen development
Child terms with annotated genes: anther dehiscence (18); anther morphogenesis (8); anther wall tapetum development (25); stomium development (1)
Aspect: biological process
Evidence codes: IBA biological aspect of ancestor; IDA direct assay; IGI genetic interaction; IMP mutant phenotype

Genes annotated directly (34):
- LOX3 (lipoxygenase 3): acts upstream of or within, IGI with LOX4 PMID:21052784
- CTF7 (protein CTF7): acts upstream of or within, IMP PMID:23750584
- LRP1 (Lateral root primordium (LRP) protein-like protein): acts upstream of or within, IGI with SRS5, STY1, STY2, LRP1 PMID:29491878
- MYB65 (myb domain protein 65): involved in, IMP PMID:15722475
- AT5G45780 (Leucine-rich repeat protein kinase family protein): acts upstream of or within, IGI with NIK3, AT2G23950, SARK PMID:29581511 | involved in, IBA
- GIK (Putative AT-hook DNA-binding family protein): acts upstream of or within, IMP PMID:19956801
- PM-ANT (Mitochondrial substrate carrier family protein): acts upstream of or within, IMP PMID:21540435
- TGA10 (bZIP transcription factor family protein): involved in, IMP PMID:20805327
- SPL15 (squamosa promoter binding protein-like 15): acts upstream of or within, IGI with SPL8, SPL9, SPL2 PMID:21177480
- SPL8 (squamosa promoter binding protein-like 8): acts upstream of or within, IGI with SPL9, SPL15, SPL2 PMID:21177480
- SPL2: acts upstream of or within, IGI with SPL8, SPL9, SPL15 PMID:21177480
- MYB33 (myb domain protein 33): involved in, IMP PMID:15722475
- SRS5 (SHI-related sequence 5): acts upstream of or within, IGI with SRS5, STY1, STY2, LRP1 PMID:29491878
- EFS (histone-lysine N-methyltransferase): acts upstream of or within, IMP PMID:19915673
- SPL13A (Squamosa promoter-binding protein-like (SBP domain) transcription factor family protein): acts upstream of or within, IMP PMID:21177480
- RPK2 (receptor-like protein kinase 2): involved in, IMP PMID:17419837
- STY2 (Lateral root primordium (LRP) protein-like protein): acts upstream of or within, IGI with SRS5, STY1, STY2, LRP1 PMID:29491878
- NUB (C2H2 and C2HC zinc fingers superfamily protein): acts upstream of or within, IGI with JAG PMID:16554365
- ARPN (plantacyanin): acts upstream of or within, IMP PMID:15908590
- CYP94B3 (cytochrome P450, family 94, subfamily B, polypeptide 3): acts upstream of or within, IMP PMID:21576464
- WUS (Homeodomain-like superfamily protein): acts upstream of or within, IMP PMID:17027956
- LFR (ARM repeat superfamily protein): involved in, IMP PMID:22461668
- SHI (Lateral root primordium (LRP) protein-like protein): acts upstream of or within, IGI with SRS5, STY1, STY2, LRP1 PMID:29491878
- TGA9 (bZIP transcription factor family protein): involved in, IMP PMID:20805327
- TPD1 (tapetum determinant 1): acts upstream of or within, IDA PMID:14615601
- SPL13B (Squamosa promoter-binding protein-like (SBP domain) transcription factor family protein): acts upstream of or within, IMP PMID:21177480
- SPL (sporocyteless (SPL)): acts upstream of or within, IMP PMID:19726570 | involved in, IBA
- LOX4 (PLAT/LH2 domain-containing lipoxygenase family protein): acts upstream of or within, IGI with LOX3 PMID:21052784
- STY1 (Lateral root primordium (LRP) protein-like protein): acts upstream of or within, IGI with SRS5, STY1, STY2, LRP1 PMID:29491878
- NIK3 (NSP-interacting kinase 3): acts upstream of or within, IGI with AT2G23950, SARK, AT5G45780 PMID:29581511
- SPL9 (squamosa promoter binding protein-like 9): acts upstream of or within, IGI with SPL8, SPL15, SPL2 PMID:21177480
- SARK (Leucine-rich repeat protein kinase family protein): acts upstream of or within, IGI with NIK3, AT2G23950, AT5G45780 PMID:29581511
- AT2G23950 (Leucine-rich repeat protein kinase family protein): acts upstream of or within, IGI with NIK3, SARK, AT5G45780 PMID:29581511
- RUS4 (root UVB sensitive protein (Protein of unknown function, DUF647)): acts upstream of or within, IMP PMID:31268148

Further genes annotated to more specific terms (39):
ADPG1, AMS, AT1G06170, AT1G34640, AT1G44970, AT2G02970, AT2G27460, AT2G31210, AT2G31215, AT2G31220, AT4G01810, AT4G16270, AT4G19180, AT5G05280, ATXR6, BRI1, bZIP1, CEP1, COI1, CPD, CSI1, DAD1, DTX35, DYT1, EMS1,
GAMMA CA2, GAPCP-1, GRP17, GRP19, MS1, MYB80, PGAZAT, PUB4, QRT2, RMF, SAF1, SWEET13, SWEET14, TDF1
